Gene set: PDE3B
Species: Homo sapiens
Database: Enrichr library BioPlex 2017
Set type: proteins that physically interact with the named protein or belong to its complex
Resource: http://bioplex.hms.harvard.edu/

Genes (16):
- CD79B (CD79b molecule)
- CHRNA9 (cholinergic receptor nicotinic alpha 9 subunit)
- ENTREP3 (endosomal transmembrane epsin interactor 3)
- HLA-DRB1 (major histocompatibility complex, class II, DR beta 1)
- IL17RC (interleukin 17 receptor C)
- KCNC4 (potassium voltage-gated channel subfamily C member 4)
- KCNS3 (potassium voltage-gated channel modifier subfamily S member 3)
- LRRC8B (leucine rich repeat containing 8 VRAC subunit B)
- LRRTM1 (leucine rich repeat transmembrane neuronal 1)
- PCDHAC2 (protocadherin alpha subfamily C, 2)
- PDGFRB (platelet derived growth factor receptor beta)
- RNF170 (ring finger protein 170)
- TEX264 (testis expressed 264, ER-phagy receptor)
- TEX28 (testis expressed 28)
- TMPRSS3 (transmembrane serine protease 3)
- ZNRF4 (zinc and ring finger 4)
